microRNA set: citrate metabolic process (GO:0006101)
Species: Mus musculus
Database: miEAA, GO Annotations indirect mature

microRNAs (20):
- mmu-miR-3085-3p
- mmu-miR-1199-5p
- mmu-miR-3089-5p
- mmu-miR-3064-5p
- mmu-miR-706
- mmu-miR-1195
- mmu-miR-338-3p
- mmu-miR-26a-5p
- mmu-miR-10a-5p
- mmu-miR-3082-5p
- mmu-miR-709
- mmu-miR-759
- mmu-miR-297a-5p
- mmu-miR-122-5p
- mmu-miR-876-5p
- mmu-miR-363-5p
- mmu-miR-298-5p
- mmu-miR-339-5p
- mmu-miR-9-5p
- mmu-miR-10b-5p
